# LINC01474

Organism: Homo sapiens
Source: Enrichr library lncHUB lncRNA Co-Expression
Set type: genes whose expression correlates most with the named gene across public RNA-seq samples
Resource: https://amp.pharm.mssm.edu/lnchub/

Genes (100):
- ABCB5 (ATP binding cassette subfamily B member 5)
- ABCD1 (ATP binding cassette subfamily D member 1)
- ABL2 (ABL proto-oncogene 2, non-receptor tyrosine kinase)
- ANXA5 (annexin A5)
- AP1S2 (adaptor related protein complex 1 subunit sigma 2)
- ARHGEF11 (Rho guanine nucleotide exchange factor 11)
- ATP6V1B2 (ATPase H+ transporting V1 subunit B2)
- BBS5 (Bardet-Biedl syndrome 5)
- BIN3 (bridging integrator 3)
- BIRC7 (baculoviral IAP repeat containing 7)
- BMX (BMX non-receptor tyrosine kinase)
- BTN2A2 (butyrophilin subfamily 2 member A2)
- C10orf90 (chromosome 10 open reading frame 90)
- CA14 (carbonic anhydrase 14)
- CAPG (capping actin protein, gelsolin like)
- CBX4 (chromobox 4)
- CCDC13 (coiled-coil domain containing 13)
- CHCHD6 (coiled-coil-helix-coiled-coil-helix domain containing 6)
- CLCN7 (Cl-/H+ antiporter 7)
- DNASE2B (deoxyribonuclease 2 beta)
- EDNRB (endothelin receptor type B)
- EN2 (engrailed homeobox 2)
- ENTHD1 (ENTH domain containing 1)
- EXTL1 (exostosin like glycosyltransferase 1)
- FAM167B (family with sequence similarity 167 member B)
- FAM209A (family with sequence similarity 209 member A)
- FARP2 (FERM, ARH/RhoGEF and pleckstrin domain protein 2)
- FCRLA (Fc receptor like A)
- FMN1 (formin 1)
- FXYD5 (FXYD domain containing ion transport regulator 5)
- GAPDHS (glyceraldehyde-3-phosphate dehydrogenase, spermatogenic)
- GPR143 (G protein-coupled receptor 143)
- HHATL (hedgehog acyltransferase like)
- HMCN1 (hemicentin 1)
- HPS4 (HPS4 biogenesis of lysosomal organelles complex 3 subunit 2)
- HPS5 (HPS5 biogenesis of lysosomal organelles complex 2 subunit 2)
- IFI16 (interferon gamma inducible protein 16)
- IFI27L2 (interferon alpha inducible protein 27 like 2)
- IGSF11 (immunoglobulin superfamily member 11)
- ITIH6 (inter-alpha-trypsin inhibitor heavy chain family member 6)
- KRTAP19-1 (keratin associated protein 19-1)
- LZTS1 (leucine zipper tumor suppressor 1)
- MAGEC2 (MAGE family member C2)
- MIA (MIA SH3 domain containing)
- MIA-RAB4B (MIA-RAB4B readthrough (NMD candidate))
- MICAL3 (microtubule associated monooxygenase, calponin and LIM domain containing 3)
- MIMS1 (mitochondrial inner membrane structural 1)
- MITF (melanocyte inducing transcription factor)
- MLANA (melan-A)
- MOK (MOK protein kinase)
- MRPL44 (mitochondrial ribosomal protein L44)
- MYO5A (myosin VA)
- NSG1 (neuronal vesicle trafficking associated 1)
- OLAH (oleoyl-ACP hydrolase)
- OR14C36 (olfactory receptor family 14 subfamily C member 36)
- OTUD7B (OTU deubiquitinase 7B)
- P2RX7 (purinergic receptor P2X 7)
- PAX3 (paired box 3)
- PFKFB4 (6-phosphofructo-2-kinase/fructose-2,6-biphosphatase 4)
- PIR (pirin)
- PLA1A (phospholipase A1 member A)
- PLOD3 (procollagen-lysine,2-oxoglutarate 5-dioxygenase 3)
- POLR3G (RNA polymerase III subunit G)
- PRAME (PRAME nuclear receptor transcriptional regulator)
- PRDM7 (PR/SET domain 7)
- PRKG2 (protein kinase cGMP-dependent 2)
- PRY (PTPN13 like Y-linked)
- RANBP10 (RAN binding protein 10)
- RENBP (renin binding protein)
- RGS20 (regulator of G protein signaling 20)
- RHOQ (ras homolog family member Q)
- S100A1 (S100 calcium binding protein A1)
- S100A13 (S100 calcium binding protein A13)
- S100B (S100 calcium binding protein B)
- SDCBP (syndecan binding protein)
- SGCD (sarcoglycan delta)
- SH3TC2 (SH3 domain and tetratricopeptide repeats 2)
- SLC24A5 (solute carrier family 24 member 5)
- SLC27A3 (solute carrier family 27 member 3)
- SLC45A2 (solute carrier family 45 member 2)
- SNCA (synuclein alpha)
- SOX10 (SRY-box transcription factor 10)
- SPATS1 (spermatogenesis associated serine rich 1)
- ST3GAL6 (ST3 beta-galactoside alpha-2,3-sialyltransferase 6)
- STK10 (serine/threonine kinase 10)
- STK32A (serine/threonine kinase 32A)
- STKLD1 (serine/threonine kinase like domain containing 1)
- STX7 (syntaxin 7)
- TBC1D7 (TBC1 domain family member 7)
- TEKTIP1 (tektin bundle interacting protein 1)
- THEM4 (thioesterase superfamily member 4)
- TIMM50 (translocase of inner mitochondrial membrane 50)
- TNP1 (transition protein 1)
- TRIM51 (tripartite motif-containing 51)
- TRIM51G (tripartite motif-containing 51G)
- TRIM63 (tripartite motif containing 63)
- TRPV2 (transient receptor potential cation channel subfamily V member 2)
- TYR (tyrosinase)
- VAT1 (vesicle amine transport 1)
- ZNF280A (zinc finger protein 280A)
